# protein phosphatase 1 binding

Organism: Rattus norvegicus
Source: Gene Ontology annotations
Aspect: molecular function
Evidence codes: IBA biological aspect of ancestor; IDA direct assay; IEA electronic annotation; IPI physical interaction; ISO sequence orthology; ISS sequence or structural similarity

Binding to a protein phosphatase 1.

Genes annotated directly (14):
- Akap11 (A-kinase anchoring protein 11): enables, IDA PMID:10209101
- Cdc5l (cell division cycle 5-like): enables, IPI with Ppp1r8 PMID:10827081
- Lmna (lamin A/C): enables, IPI with Ppp1cc PMID:17683050
- Pawr (pro-apoptotic WT1 regulator): enables, IPI with Ppp1cb, Ppp1r12a PMID:20130087
- Phactr1 (phosphatase and actin regulator 1): enables, IDA PMID:15107502
- Ppp1ca (protein phosphatase 1 catalytic subunit alpha): enables, IPI with Ppp1cc PMID:9275233
- Ppp1cc (protein phosphatase 1 catalytic subunit gamma): enables, IPI with Ppp1ca PMID:9275233
- Ppp1r10 (protein phosphatase 1, regulatory subunit 10): enables, IDA PMID:9461602; IBA
- Ppp1r15a (protein phosphatase 1, regulatory subunit 15A): enables, IDA PMID:17760864; ISO
- Ppp1r9a (protein phosphatase 1, regulatory subunit 9A): enables, IPI with Ppp1ca PMID:10504266; IDA PMID:16899074; IPI with Ppp1cc PMID:9282913; IEA
- Ppp1r9b (protein phosphatase 1, regulatory subunit 9B): enables, IPI with Ppp1ca PMID:12016225; IDA PMID:18216290; IPI with Ppp1cc PMID:18216290; IDA PMID:9275233; 1 more
- Sh3rf2 (SH3 domain containing ring finger 2): enables, ISS; IBA; IEA; ISO
- Stau1 (staufen double-stranded RNA binding protein 1): enables, IPI with Ppp1ca PMID:12065664
- Tprn (taperin): enables, ISS; IEA; ISO

Genes annotated directly: enables, IBA (7):
Ppp1r3d, Ppp1r11, Ppp1r3e, Ppp1r3a, Ppp1r3f, Ppp1r3c, Ppp1r3b

Genes annotated directly: enables, IEA; ISO (5):
- Tmem225 (transmembrane protein 225)
- Fer (FER tyrosine kinase)
- Ppp1r15b (protein phosphatase 1, regulatory subunit 15B)
- Phactr4 (phosphatase and actin regulator 4)
- Shoc2 (SHOC2 leucine-rich repeat scaffold protein)

Genes annotated directly: enables, ISO (4):
Adissp, Dynlt4, Kcnq1, Smtnl1

Identifier: GO:0008157
Parent terms: is a protein phosphatase binding
